Relations of Homo sapiens SCN3B in MSigDB transcription factor motif sets, through Pathway Commons

SCN3B has its expression controlled by AR; ATF3; ETS2; MAZ; MYB; MYOD1; PAX4; REPIN1; REST; RUNX1; SRF; STAT5A; TCF3; UBP1; ZEB1; ZIC3.